Ibf1 (Insulator binding factor 1)
Drosophila melanogaster, GTRD 18.06

Method: at least one ChIP-seq meta-cluster of the factor in the promoter, -1000 to +100 bp from the transcription start site

Bound genes (1045):
RpS17, PMCA, FBgn0014002, CG8677, Tis11, Myo31DF, Cluap1, ref(2)P, CG5001, Try29F, sut3, CG32195, CG14795, lncRNA:CR46258, Remo, CG16903, CG31612, Hnf4, CG16888, Fpps, CG4927, tRNA:Ala-CGC-1-2, alphaTub84B, Nemp, htt,
spir, UK114, CG43737, NLaz, Rtnl2, snoRNA:Psi18S-996, CG7029, PheRS-m, ana, alt, Sgs3, alphaKap4, CG8249, CG1648, QIL1, CG30349, CG8349, CG7707, Mgstl, mms4, Letm1, nuf, CG7950, Tak1, GstD11,
norpA, Dlic, FBgn0037636, lncRNA:CR43144, CG10026, ZnT63C, pk, CG7156, CG10512, CG31279, ush, Pc, CG8306, uri, r, CG12547, CG6023, CG3253, shg, CG8531, RpL3, twit, cnc, SmE, Lis-1,
CG14762, CG11964, CG9030, CG34132, lncRNA:CR44662, CD98hc, Snp, CheB93a, CG17230, CG5346, Axn, CG6465, CG31909, CrebB, TfIIS, CG5823, mir-34, Boot, CG12054, ND-15, Orcokinin, mei-S332, CG8927, vls, Rbp9,
Or63a, RpS10a, modSP, pan, ovo, htk, Pde11, CG9328, Pkn, tud, fdl, Trpm, Gclc, Mur11Da, RyR, mRpS11, sNPF, sgll, CR43142, unc-119, Sox102F, vas, Ugt36F1, lncRNA:CR43148, CG3626,
blot, nahoda, Sur-8, MtnA, lncRNA:CR45717, Use1, CG14966, Fib, FBgn0030170, asRNA:CR44987, Bet3, uzip, Baldspot, CG15465, bcd, Vps45, CG8765, dbr, CG14968, Appl, tant, Rpn10, CG34005, CG12065, Gyc76C,
Plp, SNF4Agamma, Icmt, CG2059, lncRNA:CR44415, Tbc1d15-17, r-l, Su(dx), NijB, alphaTub84D, Tpst, GlcAT-S, Tpi, Rala, Gdap2, betaCOP, pippin, scramb1, Tgi, CG6602, Mcm7, CycT, Rpt6, CG2201, Cftr,
FBgn0261014, fal, Tmem214, CG42260, Pfdn5, Eglp1, lncRNA:CR44292, Lk6, CG8298, unc-5, solo, CG42788, CG6051, CG12849, sced, CG2321, snoRNA:Psi28S-2949, Oatp30B, SREBP, Polr1B, rumi, CG9988, CG3294, Pp1-87B, agt,
Eip75B, Tsp66E, pkaap, CG17855, tun, tRNA:Pro-CGG-2-3, CG7518, CG4269, PAN3, Treh, Cdk4, CG12128, mRpL13, CG6885, pico, CG3009, Tailor, Cyp4e2, Obp99b, RpS2, CG46307, Pur-alpha, gny, gudu, spirit,
CG42810, FBgn0029082, ova, spen, cib, Sos, CG7227, asRNA:CR45806, Fkbp59, CG6040, CG11714, CG11586, Amph, Asator, CG6470, CG9018, Srg3, Fuca, Np, CG15435, Prx2, LanB2, Hacl, CG33307, CG42379,
Reck, Vrp1, snoRNA:Me28S-G3081a, CG11617, COX5B, CG13501, gukh, FBgn0033465, Rpp14a, Dsp1, Fer3, Rubicon, l(1)G0004, Gabat, bam, eEF2, Ing3, spd-2, CG5902, CG7745, dre4, Tdg, CG42380, Tep2, Gp93,
CG2841, CG13531, Arms, snRNP-U1-70K, CG13896, Xport-A, capu, CG14621, ave, CG9098, EndoB, jp, CG4678, CG9485, kis, lncRNA:CR44726, Eh, CG2993, CG17681, HisRS, dnt, Eaf, Cda5, CG15742, asRNA:ASTR,
CG13445, lsn, Gnf1, lncRNA:yar, Drp1, CG7755, Rlip, mib1, CG1575, CG12236, CG10232, Sfxn2, Ptp52F, RhoGAP100F, dod, RpS15, RAF2, mir-4977, RtcB, eIF4A, CR18217, CG5149, shot, sktl, lace,
baf, spz6, CG4860, CG14990, mIF2, CG15279, CG43072, CG15306, CG34033, Galphai, RpS28a, Pgant1, Nthl1, MCU, CaMKII, Prosap, mir-986, CheB93b, CG14414, CG42700, Csp, rdgBbeta, wus, CR33318, Afg3l2,
CG31021, Atox1, CG6966, step, Spn28Db, Hacd2, jagn, Mfe2, CG8326, ASPP, bbx, lin, csw, e(y)3, dpr18, Orc4, bark, RpS4, Argk2, Or67b, Pka-R2, Nhe2, CG9393, geminin, bwa,
T48, CG6693, Chmp1, Kdm2, CG33635, Sar1, Ibf1, ZC3H3, mrj, 14-3-3epsilon, asRNA:CR46005, CG10494, Nop10, asRNA:CR45305, comt, CG6788, CG13689, DUBAI, CG1951, BTBD9, lncRNA:CR45339, CG4041, Ulp1, CG5790, hts,
snRNP-U1-C, tkv, CG45049, mir-303, DPCoAC, lncRNA:CR45311, Duba, CG16736, CG4080, RpL36A, Dg, Rsbp15, Opa1, CG31928, CG11523, atms, Hydr1, Ptth, Panx, bun, snoRNA:Me28S-G3253, lncRNA:CR43130, Lac, CG6928, ScsbetaA,
Pgi, tRNA:Trp-CCA-2-6, betaGlu, CG15160, CG2909, Acsx1R, CG45086, jb, mip120, cher, CG10177, VhaAC45, tRNA:Thr-AGT-1-2, CG31798, nxf4, CG7011, Fancm, Vsp37A, Ziz, Rpn6, lncRNA:CR44679, Socs36E, chic, Cnx99A, Hr39,
Gnptab, CG33465, Diap2, CG42353, rg, Acsl, CG11608, CG18659, lncRNA:CR43958, HP5, CG34345, Dyb, CG7509, Ac76E, CG9380, Ptpmeg2, Fam92, CG32486, mir-4981, Gprk2, CG10332, CG12974, RpL37A, CG5674, CG7987,
CG2006, spn-A, CG13339, Pph13, CG1677, Zip99C, CG33272, CG33792, InR, CG4622, Proc-R, pdgy, UbcE2H, lncRNA:CR33963, FBgn0265193, Rcd-1, trbd, asRNA:CR43809, alpha-Man-Ia, CG17327, THADA, Esyt2, Arp5, Jheh2, CG13893,
pcx, rtv, CG11828, Reg-2, Claspin, cpo, cerv, CG14355, mew, Mettl3, CG15213, Usp2, CG43229, clu, CG45060, kuk, Adar, Atpalpha, Spn77Bb, mRpL34, tko, CG14810, CG7408, Cap-G, CG7872,
sp3, Crtc, CG4238, alph, Irk3, CG5877, Nedd8, FBgn0058178, CG5916, NC2alpha, side-II, asRNA:CR44724, D1, nan, UQCR-Q, Camp, CG13380, Klp98A, CG14196, l(2)SH0834, Hgsnat, snRNA:U2:34ABb, CG3085, lncRNA:CR44284, CG7460,
CG6621, Unc-76, IFT52, CG7208, CG10340, CG46311, Stoml2, Trx2, SkpB, Orai, lectin-22C, ro, CG4839, Taf1, snoRNA:Or-aca4, wap, rictor, lncRNA:CR44974, CG43658, CG6195, chn, nolo, CG42832, Svil, nemy,
dco, Xport-B, Acsx2, hpo, jet, CG3726, CG32767, lost, CG11983, Secp43, CG4502, corn, lncRNA:CR43911, Ibf2, cindr, tRNA:Ala-CGC-1-3, puc, Aps, Hers, fipi, FBgn0259700, CG5445, tau, CG5758, RabGGTa,
IM18, Mat1, NSD, BORCS7, FBgn0082953, VhaM9.7-a, NaPi-III, CG11030, Jon25Bi, Fim, DhpD, CG7655, asRNA:CR44843, Men-b, CG13086, CG3808, Pits, CG10011, CG9853, Meltrin, CtsL1, CG42833, Nost, CG30428, CG14860,
nej, nod, ACXD, snoRNA:Psi28S-2648, prage, Keap1, CG31637, CG30076, MED14, CLIP-190, Apl, mthl9, CG7367, dnc, Pvr, Ir60b, CG31810, CG34133, Tm1, CG4293, snoRNA:Me18S-C1096, Uhg4, CG13912, Nup205, tRNA:Val-CAC-1-1,
Nhe3, CG12617, mnb, Inx5, KrT95D, CG13326, lncRNA:CR44966, CG1847, Shmt, CG4174, snRNA:U6:96Ac, par-1, FBgn0267727, CG42268, CG14635, Mtp, CG4049, pall, psq, S6KL, CG6106, tRNA:Thr-AGT-2-1, cu, snRNA:U1:95Ca, mtd,
CG2225, CG33177, wgn, lncRNA:CR45684, CG9902, RpS9, CG3358, Dhx15, lncRNA:CR43358, Bx, CG13430, snoRNA:Or-aca5, Megf8, RpL22, CG2924, CG13170, CG5180, Arts, lncRNA:CR45340, Hn, CG10527, eag, CG31036, CG44194, Nrd1,
mthl3, RpL30, CG7785, Agpat3, CG45084, Rpt6R, fax, CG3638, Unc-115a, ec, acs, Ns1, Pop2, GCS2alpha, Sbp2, AIMP1, CG9044, tRNA:Thr-AGT-1-4, Mpcp2, CG13917, ATPsynC, Top2, lncRNA:CR45277, Marcal1, Gbeta76C,
NUCB1, fl(2)d, rho-7, mRpL50, CG34039, Galphaq, CG12783, for, sncRNA:641, Paip2, Septin1, Tsp96F, mts, Dera, mfr, RNF220, stc, UQCR-C2, Rca1, mdy, eEF1delta, alpha-Est7, snoRNA:Psi28S-3342, N, alien,
Hsc70-5, Sirup, goe, Dph2, Sin3A, lobo, mei-W68, Jon65Ai, Ccdc114, CCT8, CG6479, waw, RpL27A, Rab26, P5cr-2, bug, CG6293, BicC, Ufd1, betaTub97EF, blw, Pomp, crp, cpa, FBgn0265434,
CG13603, CG6429, CG14321, CG33626, CG12159, Ogdh, CG17544, rho-6, CG12075, CG6961, CG8173, Pus7, cno, Stat92E, raskol, CG14186, Septin4, Syb, mei-P22, mir-4978, snoRNA:229, CG12986, CG8441, YL-1, Arp1,
Oat, FeCH, Ance, CG15536, melt, NANS, CG7692, eIF4G2, Pp2B-14D, GstE11, CG33958, lncRNA:CR44986, CalpA, nrv2, CG17562, CG8620, CG11815, RpS11, CG14903, Mapmodulin, Lnk, CG33775, mir-9384, CG15544, LanB1,
robo1, CkIIalpha-i3, VhaAC39-2, Lrch, CG42500, c11.1, CG11263, CG1239, RpS3, CG4822, Klc, lncRNA:CR43686, Nadk1b, sncRNA:128, Act42A, CG9068, CG9288, SppL, yrt, CG5973, Shab, CG42637, mRpL20, lncRNA:CR45937, Rsph3,
Agpat4, Exn, Gp150, Smyd4-4, Reph, Npc2b, PhKgamma, CG42381, PNPase, trx, sdt, CG7194, MTF-1, Tlk, CG34002, Prosalpha5, CG30010, Aldh-III, CG9399, Actn3, asRNA:CR44969, asRNA:CR45175, kug, asl, CG10959,
lncRNA:CR44503, raw, Art4, Cyp6a16, CG13284, CG15517, CG9171, jigr1, CG9626, CG9920, CG12395, tw, Hml, CG8500, mRpS6, lncRNA:CR44831, Stip1, Cdc14, Dyrk2, CG9304, lncRNA:CR45215, Smg5, Tbce, CR33319, MFS3,
Tep3, Mic26-27, ome, CG6073, mRpL40, CG32812, tzn, CG32301, CG6094, CG11050, CG18343, Phb2, cos, CG31626, l(2)k09022, BOD1, CG13365, Cul1, Usp12-46, Syn2, CG30103, Coq2, Oseg5, PIG-M, CG5767,
eIF4E6, asRNA:CR46082, Galphas, CG10600, RpL23, smash, Abp1, vari, Cks30A, Atg8a, lft, sip3, CG5535, Rack1, pzg, mRpL1, CG30380, dmrt93B, Tom20, lncRNA:Hsromega, Serinc, inc, Nf-YA, Prip, Dlg5,
tacc, Sap-r, klar, muskelin, Pngl, Sxl, CG8197, CG18528, CG4970, EDTP, mtSSB, CG1607, kek4, lncRNA:CR44749, mthl10, CG1416, Rpn13, Ugt316A1, CG10602, Wdr62, CG2246, CG2017, CG33453, dap, Uhg1,
CG6421, CG42806, mir-4949, CAHbeta, CG15025, Cip4, Bmcp, Ehbp1, Yod1, mRpL33, CG13096, PRAS40, Atg18b, lectin-28C, Spn, Eo, Tim17b1, lncRNA:CR45187, Zip89B, ari-1, mir-982, snoRNA:Me28S-A2113, dmt, Myd88, CG8635,
Rtnl1, RpS23, Ubc6, CG14618, Roe1, mfrn, lncRNA:CR42657, galectin, GlcT, p23, ND-B8, PDZ-GEF, CG10936, frtz, CG2162, Evi5, PAN2, CG18661, ics, U2af38, Uba1, CG34054, LTV1, Abl, Rpp30,
fs(1)h, CG5273, CG42375, Cyp40, CG15120, CG3698, arr, Vm32E, CG33111, grh, CG31041, CG43844, CG42680, Su(fu), nwk, Fas1, Vav, stmA, Mgat2, CG2921
